negative regulation of bone resorption (GO:0045779)
Mus musculus, miEAA, GO Annotations indirect mature

microRNAs (65):
mmu-miR-466i-5p mmu-miR-875-3p mmu-miR-126a-3p mmu-miR-466i-3p mmu-miR-344e-3p mmu-miR-664-3p mmu-miR-466f-5p mmu-miR-741-3p mmu-miR-466f mmu-miR-155-5p mmu-miR-223-3p mmu-miR-466d-5p mmu-miR-541-5p mmu-miR-150-5p mmu-miR-410-3p mmu-miR-122-5p mmu-let-7i-5p mmu-miR-466f-3p mmu-miR-467e-5p mmu-miR-466m-5p mmu-miR-3074-5p mmu-miR-503-5p mmu-miR-210-3p mmu-miR-466n-5p mmu-miR-362-3p
mmu-miR-93-5p mmu-miR-29b-3p mmu-miR-369-3p mmu-miR-691 mmu-miR-216b-5p mmu-miR-181a-5p mmu-miR-499-5p mmu-let-7b-5p mmu-miR-410-5p mmu-miR-381-3p mmu-miR-3089-5p mmu-miR-669m-5p mmu-miR-20a-5p mmu-miR-142a-3p mmu-miR-1199-5p mmu-miR-340-5p mmu-miR-466k mmu-miR-15a-5p mmu-miR-181b-5p mmu-miR-17-5p mmu-miR-98-5p mmu-miR-5135 mmu-miR-466h-5p mmu-miR-539-3p mmu-miR-1195
mmu-miR-374c-5p mmu-miR-106a-5p mmu-miR-511-3p mmu-miR-677-5p mmu-miR-466j mmu-miR-467h mmu-miR-146a-5p mmu-miR-20b-5p mmu-miR-329-3p mmu-miR-1896 mmu-miR-466l-5p mmu-miR-374b-5p mmu-miR-344d-3p mmu-miR-17-3p mmu-miR-16-5p
